Organism: Canis lupus familiaris
Source: Gene Ontology annotations
Aspect: biological process
Evidence codes: IEA electronic annotation; ISS sequence or structural similarity

Genes annotated directly (2):
- PRKCD (protein kinase C delta): involved in, IEA; ISS
- AQP1 (aquaporin 1): involved in, ISS; IEA

Genes annotated directly: involved in, IEA (20):
- ATR (ATR serine/threonine kinase)
- BAK1 (BCL2 antagonist/killer 1)
- CASP9 (caspase 9)
- DDB2 (damage specific DNA binding protein 2)
- DHX36 (DEAH-box helicase 36)
- EIF2S1 (eukaryotic translation initiation factor 2 subunit alpha)
- ERCC4 (ERCC excision repair 4, endonuclease catalytic subunit)
- INO80 (INO80 complex ATPase subunit)
- MAPK13 (mitogen-activated protein kinase 13)
- METTL3 (methyltransferase 3, N6-adenosine-methyltransferase complex catalytic subunit)
- N4BP1 (NEDD4 binding protein 1)
- NEDD4 (NEDD4 E3 ubiquitin protein ligase)
- PARP1 (poly(ADP-ribose) polymerase 1)
- POLK (DNA polymerase kappa)
- RHBDD1 (rhomboid domain containing 1)
- RUVBL2 (RuvB like AAA ATPase 2)
- SDE2 (SDE2 telomere maintenance homolog)
- SMPD1 (sphingomyelin phosphodiesterase 1)
- TMEM161A (transmembrane protein 161A)
- YY1 (YY1 transcription factor)

Further genes annotated to more specific terms (24):
XPC, MMP2, DDB1, NLRP1, DSG1, CERS1, STK11, H2AC25, TIMP1, MMP1, XPA, ACTR5, PPID, OPN3, MFAP4, CRIP1, MMP9, OPN5, ERCC1, MAP3K20, OPN1SW, POLD3, A0A8I3NG29, MMP3

GO term: cellular response to UV
Any process that results in a change in state or activity of a cell (in terms of movement, secretion, enzyme production, gene expression, etc.) as a result of an ultraviolet radiation (UV light) stimulus. Ultraviolet radiation is electromagnetic radiation with a wavelength in the range of 10 to 380 nanometers.
Identifier: GO:0034644
Synonyms: cellular response to ultraviolet light stimulus; cellular response to ultraviolet radiation stimulus; cellular response to UV light stimulus; cellular response to UV radiation stimulus
Parent terms: is a response to UV; is a cellular response to light stimulus
Child terms with annotated genes: phototransduction, UV (1); UV-damage excision repair (10); cellular response to UV-A (10); cellular response to UV-B (6)
